GTSF1 (Homo sapiens): relations recorded in MSigDB transcription factor motif sets

GTSF1 has its expression controlled by ELK1; ETS1; ETS2; ETV7; GABPA; GABPB1; GABPB2; LEF1.